Gene set: regulation of osteoblast proliferation
Species: Homo sapiens
Database: Harmonizome dataset GO Biological Process Annotations
Description: Any process that modulates the frequency, rate or extent of osteoblast proliferation. (Gene Ontology, GO_0033688)
Link: http://amigo.geneontology.org/amigo/term/GO:0033688
Set type: biological process
Association: gene-biological process associations from curated gene annotations
Measurement: association by literature curation

Genes (21):
- SFRP1 (secreted frizzled related protein 1)
- GATA1 (GATA binding protein 1)
- NPR3 (natriuretic peptide receptor 3)
- SOX8 (SRY-box transcription factor 8)
- HPSE (heparanase)
- FGFR2 (fibroblast growth factor receptor 2)
- SMAD3 (SMAD family member 3)
- LTF (lactotransferrin)
- GREM1 (gremlin 1, DAN family BMP antagonist)
- ATRAID (all-trans retinoic acid induced differentiation factor)
- CCN1 (cellular communication network factor 1)
- EIF2AK2 (eukaryotic translation initiation factor 2 alpha kinase 2)
- BMP2 (bone morphogenetic protein 2)
- ITGAV (integrin subunit alpha V)
- ABL1 (ABL proto-oncogene 1, non-receptor tyrosine kinase)
- CTHRC1 (collagen triple helix repeat containing 1)
- NELL1 (neural EGFL like 1)
- LRP5 (LDL receptor related protein 5)
- RHOA (ras homolog family member A)
- PLXNB1 (plexin B1)
- BCL2 (BCL2 apoptosis regulator)
